Organism: Homo sapiens
Source: Rat Genome Database disease ontology annotations
Evidence codes: EXP inferred from experiment; IAGP association of genotype and phenotype; IDA direct assay; IMP mutant phenotype; ISO sequence orthology

Genes annotated directly (123):
- ABCG1 (ATP binding cassette subfamily G member 1): EXP from CTD PMID:17194745
- ACADM (acyl-CoA dehydrogenase medium chain): EXP from CTD PMID:19030233
- ACE (angiotensin I converting enzyme): EXP from CTD PMID:25322899
- ADIPOQ (adiponectin, C1Q and collagen domain containing): EXP from CTD PMID:12860835
- AHR (aryl hydrocarbon receptor): EXP from CTD PMID:27020609
- AKR1C2 (aldo-keto reductase family 1 member C2): EXP from CTD PMID:25322899
- ANXA2 (annexin A2): EXP from CTD PMID:19030233
- ANXA5 (annexin A5): EXP from CTD PMID:19030233
- APBB2 (amyloid beta precursor protein binding family B member 2): EXP from CTD PMID:19030233
- APP (amyloid beta precursor protein): EXP from CTD PMID:19030233
- ARHGEF12 (Rho guanine nucleotide exchange factor 12): EXP from CTD PMID:19030233
- ASIP (agouti signaling protein): ISO from CTD PMID:37769864
- BCAT1 (branched chain amino acid transaminase 1): EXP from CTD PMID:19030233
- CALM1 (calmodulin 1): EXP from CTD PMID:19030233
- CAV1 (caveolin 1): EXP from CTD PMID:19030233
- CAVIN1 (caveolae associated protein 1): EXP from CTD PMID:19030233
- CD36 (CD36 molecule (CD36 blood group)): EXP from CTD PMID:19030233
- CLIC4 (CLIC family member 4): EXP from CTD PMID:19030233
- CNR1 (cannabinoid receptor 1): EXP from CTD PMID:20107430
- COPG2 (coat protein complex I subunit gamma 2): EXP from CTD PMID:19030233
- CPE (carboxypeptidase E): IAGP PMID:26406335
- CTSD (cathepsin D): EXP from CTD PMID:19030233
- CYP2D6 (cytochrome P450 family 2 subfamily D member 6 (gene/pseudogene)): EXP from CTD PMID:19997080
- DDO (D-aspartate oxidase): EXP from CTD PMID:16525061
- DNAH11 (dynein axonemal heavy chain 11): EXP from CTD PMID:19030233
- DRD2 (dopamine receptor D2): EXP from CTD PMID:20375926
- DYNC1LI2 (dynein cytoplasmic 1 light intermediate chain 2): EXP from CTD PMID:19030233
- EZH2 (enhancer of zeste 2 polycomb repressive complex 2 subunit): EXP from CTD PMID:30971429
- FBLN2 (fibulin 2): EXP from CTD PMID:19030233
- FBXO21 (F-box protein 21): EXP from CTD PMID:19030233
- FEZ2 (fasciculation and elongation protein zeta 2): EXP from CTD PMID:19030233
- FGF1 (fibroblast growth factor 1): EXP from CTD PMID:19030233
- FGGY (FGGY carbohydrate kinase domain containing): EXP from CTD PMID:29220483
- FSTL1 (follistatin like 1): EXP from CTD PMID:19030233
- FTO (FTO alpha-ketoglutarate dependent dioxygenase): EXP from CTD PMID:25322899
- GALT (galactose-1-phosphate uridylyltransferase): ameliorates, IMP PMID:34964137
- GDF15 (growth differentiation factor 15): EXP from CTD PMID:19030233
- GH1 (growth hormone 1): EXP from CTD PMID:17372281; ISO from CTD PMID:17372281
- GHRL (ghrelin and obestatin prepropeptide): EXP from CTD PMID:16493877
- GNB3 (G protein subunit beta 3): EXP from CTD PMID:16141801
- GPR55 (G protein-coupled receptor 55): EXP from CTD PMID:30148676
- GRB14 (growth factor receptor bound protein 14): EXP from CTD PMID:19030233
- GSN (gelsolin): EXP from CTD PMID:19030233
- HCRT (hypocretin neuropeptide precursor): EXP from CTD PMID:27071101
- HDHD2 (haloacid dehalogenase like hydrolase domain containing 2): EXP from CTD PMID:19030233
- HTR2C (5-hydroxytryptamine receptor 2C): EXP from CTD PMID:19434072
- HYCC2 (hyccin PI4KA lipid kinase complex subunit 2): EXP from CTD PMID:19030233
- IDO1 (indoleamine 2,3-dioxygenase 1): EXP from CTD PMID:27020609
- IFNA2 (interferon alpha 2): EXP from CTD PMID:31299271
- IGFBP5 (insulin like growth factor binding protein 5): EXP from CTD PMID:19030233
- IL7 (interleukin 7): EXP from CTD PMID:20376352
- INSIG2 (insulin induced gene 2): EXP from CTD PMID:18195716
- IPO11 (importin 11): EXP from CTD PMID:19030233
- IQGAP1 (IQ motif containing GTPase activating protein 1): EXP from CTD PMID:19030233
- KCNMA1 (potassium calcium-activated channel subfamily M alpha 1): EXP from CTD PMID:27605626
- KCNMB1 (potassium calcium-activated channel subfamily M regulatory beta subunit 1): EXP from CTD PMID:27288421
- LARGE1 (LARGE xylosyl- and glucuronyltransferase 1): EXP from CTD PMID:19030233
- LBP (lipopolysaccharide binding protein): EXP from CTD PMID:19030233
- LEP (leptin): EXP from CTD PMID:15070752
- LEPR (leptin receptor): EXP from CTD PMID:15809509
- LPGAT1 (lysophosphatidylglycerol acyltransferase 1): EXP from CTD PMID:19030233
- MAP4 (microtubule associated protein 4): EXP from CTD PMID:19030233
- MAPRE1 (microtubule associated protein RP/EB family member 1): EXP from CTD PMID:19030233
- MAPT (microtubule associated protein tau): EXP from CTD PMID:29203278
- ME1 (malic enzyme 1): EXP from CTD PMID:19030233
- MEST (mesoderm specific transcript): EXP from CTD PMID:19030233
- METRNL (meteorin like, glial cell differentiation regulator): EXP from CTD PMID:30213948
- MIR21 (microRNA 21): ISO from CTD PMID:26996129
- MMP12 (matrix metallopeptidase 12): EXP from CTD PMID:19030233
- MMP2 (matrix metallopeptidase 2): EXP from CTD PMID:25322899
- MPRIP (myosin phosphatase Rho interacting protein): EXP from CTD PMID:19030233
- MRTFA (myocardin related transcription factor A): EXP from CTD PMID:33779332
- MYO10 (myosin X): EXP from CTD PMID:19030233
- MYO1B (myosin IB): EXP from CTD PMID:19030233
- NDC1 (NDC1 transmembrane nucleoporin): EXP from CTD PMID:19030233
- NDUFB9 (NADH:ubiquinone oxidoreductase subunit B9): EXP from CTD PMID:19030233
- NEK7 (NIMA related kinase 7): EXP from CTD PMID:19030233
- NFE2L2 (NFE2 like bZIP transcription factor 2): EXP from CTD PMID:35204086
- NID1 (nidogen 1): EXP from CTD PMID:19030233
- NPR3 (natriuretic peptide receptor 3): EXP from CTD PMID:19030233
- NSD1 (nuclear receptor binding SET domain protein 1): IAGP from ClinVar PMID:12464997
- NUS1 (NUS1 dehydrodolichyl diphosphate synthase subunit): EXP from CTD PMID:33812996
- OSBPL8 (oxysterol binding protein like 8): EXP from CTD PMID:19030233
- OXT (oxytocin/neurophysin I prepropeptide): EXP from CTD PMID:18562099
- PALLD (palladin, cytoskeletal associated protein): EXP from CTD PMID:19030233
- PALM2AKAP2 (PALM2 and AKAP2 fusion): ISO from CTD PMID:19030233
- PCYOX1 (prenylcysteine oxidase 1): EXP from CTD PMID:19030233
- PIK3CA (phosphatidylinositol-4,5-bisphosphate 3-kinase catalytic subunit alpha): EXP from CTD PMID:19030233
- POMC (proopiomelanocortin): EXP from CTD PMID:4367732
- PPARD (peroxisome proliferator activated receptor delta): EXP from CTD PMID:20176998
- PRKD3 (protein kinase D3): EXP from CTD PMID:19030233
- PRPS1 (phosphoribosyl pyrophosphate synthetase 1): EXP from CTD PMID:19030233
- PYCARD (PYD and CARD domain containing): EXP from CTD PMID:24508291
- RAMP2 (receptor activity modifying protein 2): EXP from CTD PMID:19030233
- RFNG (RFNG O-fucosylpeptide 3-beta-N-acetylglucosaminyltransferase): EXP from CTD PMID:19030233
- RPL28 (ribosomal protein L28): EXP from CTD PMID:19030233
- RPS28 (ribosomal protein S28): EXP from CTD PMID:19030233
- RPS8 (ribosomal protein S8): EXP from CTD PMID:19030233
- RYK (receptor like tyrosine kinase): EXP from CTD PMID:19030233
- SCD (stearoyl-CoA desaturase): ISO from CTD PMID:19030233
- SEPSECS (Sep (O-phosphoserine) tRNA:Sec (selenocysteine) tRNA synthase): EXP from CTD PMID:19030233
- SERPINB6 (serpin family B member 6): ISO from CTD PMID:19030233
- SESTD1 (SEC14 and spectrin domain containing 1): EXP from CTD PMID:19030233
- SETBP1 (SET binding protein 1): EXP from CTD PMID:19030233
- SIPA1L1 (signal induced proliferation associated 1 like 1): EXP from CTD PMID:19030233
- SLC6A3 (solute carrier family 6 member 3): IAGP PMID:26406335
- SLU7 (spliceosome associated SLU7): EXP from CTD PMID:19030233
- SORBS2 (sorbin and SH3 domain containing 2): EXP from CTD PMID:19030233
- SPARC (secreted protein acidic and cysteine rich): EXP from CTD PMID:19030233
- SPTBN1 (spectrin beta, non-erythrocytic 1): EXP from CTD PMID:19030233
- SRI (sorcin): EXP from CTD PMID:33930463
- STIM2 (stromal interaction molecule 2): EXP from CTD PMID:19030233
- STS (steroid sulfatase): EXP from CTD PMID:24497646
- TACR1 (tachykinin receptor 1): ISO PMID:21467195
- TERT (telomerase reverse transcriptase): EXP from CTD PMID:39265716
- TNF (tumor necrosis factor): EXP from CTD PMID:20521320
- TPM4 (tropomyosin 4): EXP from CTD PMID:19030233
- TSEN2 (tRNA splicing endonuclease subunit 2): EXP from CTD PMID:19030233
- VDR (vitamin D receptor): IDA PMID:30905785; ISO PMID:30905785
- VIM (vimentin): EXP from CTD PMID:19030233
- VPS13D (vacuolar protein sorting 13 homolog D): EXP from CTD PMID:19030233
- ZDHHC2 (zDHHC palmitoyltransferase 2): EXP from CTD PMID:19030233
- ZWILCH (zwilch kinetochore protein): EXP from CTD PMID:19030233

Disease: Weight Gain
Increase in BODY WEIGHT over existing weight.
Identifier: DOID:9004657
Synonyms: Weight Gains
Parent terms: is a Body Weight Changes
